abnormal pharyngeal region
Xenopus tropicalis, Xenbase phenotype annotations

Abnormality of pharyngeal region.

Identifier: XPO:0100627
Synonyms: abnormality of pharyngeal region

Genes whose perturbation gives this phenotype (1):
- acbd6 (acyl-CoA binding domain containing 6): CRISPR PMID:37951597
